GO0021861 forebrain radial glial cell differentiation
Mus musculus, miEAA, miRWalk GO mature

microRNAs (5):
- mmu-miR-7b-5p
- mmu-miR-9-5p
- mmu-miR-23b-3p
- mmu-miR-26b-5p
- mmu-miR-219a-5p
